# Furin

Organism: Mus musculus
Source: miEAA, miRTarBase mature

microRNAs (3):
mmu-miR-149-5p, mmu-miR-19b-3p, mmu-miR-9-5p
